GO term: RNA polymerase III type 3 promoter sequence-specific DNA binding
Species: Candida albicans SC5314
Database: Gene Ontology annotations
Description: Binding to a sequence of DNA that is a part of a type 3 promoter that controls transcription by RNA polymerase III (Pol III). A type 3 Pol III promoter is composed of elements upstream of the transcription start site, including a TATA box. The human U6 snRNA gene has a type 3 promoter. Type 3 Pol III promoters have not been observed in S. cerevisiae.
Identifier: GO:0001006
Parent terms: is a RNA polymerase III cis-regulatory region sequence-specific DNA binding
Aspect: molecular function
Evidence codes: IBA biological aspect of ancestor; IEA electronic annotation

Genes annotated directly (2):
- TBP1 (TATA-binding protein): enables, IEA
- BRF1 (transcription factor TFIIIB subunit): enables, IEA; IBA
